microRNA set: Osteopetrosis
Species: Homo sapiens
Database: miEAA, HMDD precursor

microRNAs (1):
- hsa-mir-320a
